Organism: Homo sapiens
Source: Harmonizome dataset Pathway Commons Protein-Protein Interactions
Set type: interacting protein
Association: protein-protein associations from low-throughput or high-throughput protein-protein interaction data
Measurement: association by data aggregation

Genes (457):
GNG12, GNB2, GNG5, STAT5A, FGFR1, FGF16, AZI2, IGHG2, PRKD2, TLR9, CAD, NEK9, TYROBP, CDC37, NHERF2, JAK2, CSNK1A1, AFG3L2, ADAM28, PKN1, SH3KBP1, EIF3J, RPS6KA3, PIP4K2B, BCL2L11,
GNB4, CPSF6, GAPDH, PIK3CG, NHERF1, FGF17, PIK3R2, EPO, RPS6KB1, CD86, DCK, GRAP2, LCP2, ANXA2, GNG4, EGFR, IRAK2, CNOT1, DNM2, SYK, HRAS, WASL, COQ8A, ULK3, KLRD1,
TREM2, CD19, CCNH, VAV1, SKAP2, BCR, GAPVD1, IKZF1, EPHB4, PTK2B, ATF2, ITPR3, PIK3AP1, FGF4, GNB5, FRYL, EIF2AK4, DDX3X, VEGFA, TANK, TFG, FGFR3, AP2A1, C2CD5, TLR8,
ACVR1, PRKCZ, HLA-E, NRG2, LCK, DCTPP1, CD247, FGF23, GRB2, MARK4, AAK1, TTN, FGF19, WIPF1, NCK2, KDR, BMX, TEC, IGHG4, CD79A, ACTN4, SPEG, FUS, MAPK1, MYO18A,
KLRK1, ABL1, IL2RG, RPS6KA1, MAPK3, GNG7, LAT, IRAK3, TNIK, MAL, ANAPC7, FGF3, FRS2, PRKDC, JUN, FGF1, TP53, CDC42, APP, CAMK2G, FGR, NRG1, PLAU, ADK, GNAQ,
CTTN, PLCG2, CSNK2A2, GNG10, GAB1, DYRK1A, IGHD, PIP4K2C, LAT2, KLRC2, LSM14A, MELK, IBTK, IGKV1-5, UBR4, RPS3, BMPR1A, ACTA1, TUBA1B, HCK, MYLK2, FGF6, FGF8, ARAF, PRKCD,
CBL, RIPK2, DNM3, ERBB2, INSR, MARK1, IGLC3, SOS1, GAB2, TAF1, PRKCB, LIMK2, IRS2, MARK3, STK16, TMX1, CSNK1G1, G3BP1, PIK3CA, MAP4K2, NQO2, AHRR, MAP3K3, TNFRSF10A, IL2RA,
DYNC1H1, WEE1, AURKB, ATAD3B, FCER1G, DDR1, CORO1C, ACVR2B, RELA, CD80, CDK1, KITLG, BRD3, EPOR, TUBB4B, MARK2, SEC16A, PKN3, SPTA1, IL2, SLK, GNGT1, ATP5F1B, YES1, TGFBR1,
DOK1, PRKD1, HSP90AA1, MTOR, PTEN, HSPG2, LRRK1, PRKAA1, ANAPC5, PTPN18, PDGFRA, PLCG1, JAK3, CD79B, TNK2, EWSR1, FAS, UBASH3B, MAPK9, BRD4, HADHA, PIP4K2A, AFF4, CSK, BLK,
CNTRL, CAMK2B, EREG, CSNK2A1, PDGFA, ABL2, FCGR3A, TNFRSF14, CAV1, MS4A2, HIPK1, AP2M1, RPS6KA2, VAV3, PRKAB1, IRAK4, EPHB2, EEF1A2, FGF9, TRAT1, KRAS, SRC, EPHB1, TMEM94, FGF2,
EPHA2, FASLG, PDGFRB, TBKBP1, RPS6KB2, ZMYM2, INPP5D, PIK3CD, LYN, PAK4, KIT, ATP5F1C, AXL, TLR4, ARHGAP17, KRT5, SH2D2A, PIK3R1, GAK, NRG4, WIPF2, CDK5, FGF7, LRRFIP1, IRS1,
IGLC6, IGHM, SH2B2, ASAP1, GNB3, TUBA4A, AURKA, CDK13, CDK9, SFPQ, FLNA, KLB, PIK3CB, PTPN11, DARS1, CSNK1E, ERBB3, MNAT1, FCGR2A, SH3BP5, FGFR2, NRAS, PDPK1, GNG2, PLK4,
MED28, CLK1, IGHG3, HSP90AB1, PTPRA, GP6, IGKV4-1, AP2B1, GNGT2, IGKC, B2M, FYN, ESR1, TLR6, PIP5K1B, GFPT1, BMP2K, ALDOA, PIP5K1C, PIK3R5, RFTN1, RAC1, FGFR4, TESK2, FGF18,
FER, ACVR1B, ABRAXAS2, GNG11, CDK7, BLNK, SIK3, FOS, ARAP1, FGF10, MLLT1, IRAK1, PSTPIP2, MAPK8, ATP5F1A, GNG8, CLPX, IGLC1, PIK3R3, SIGIRR, CAMKK2, ITPR2, FCGR1A, TYK2, BTC,
MAP4K5, DBN1, ITK, JAK1, PDHA1, NCK1, TAOK1, DAPP1, MAP3K2, ACTN1, PDE4A, CSNK1G3, SACK1A, GSK3B, KRT33A, PRKCE, LIMK1, ACOX3, SIK2, FGFR1OP2, PTK2, SRRM2, MAP2K2, ADCK1, SHC1,
MAPK14, TBK1, ARRB1, MET, SOCS1, CSNK2B, AR, CUX1, MAP3K11, GNG13, KHDRBS1, PIP5K1A, MYD88, HRNR, TRIM24, CBLB, CD2AP, NRG3, CDK12, IGHG1, WASF2, INPPL1, FGF5, TWF1, POTEKP,
FYB1, ERBB4, KRT36, FGF22, GRAMD1A, GNB1, ITPR1, HNRNPU, BABAM2, CD3G, MAPK6, HBEGF, CD28, TIRAP, KL, EIF2AK1, GTF2I, WAS, GNA12, PRKCQ, PRKAB2, PKMYT1, PIK3R6, CMTM3, IL2RB,
NCKIPSD, CSNK1D, CAMK2D, IGHE, ARID3A, NEK11, ALPK3, SSB, FCER1A, BRAF, ACTB, NTRK1, TAOK3, GSK3A, NLK, PELP1, TNK1, DOK2, ANP32A, CDK2, PDGFB, MAP3K4, CEP43, VAV2, NDUFS1,
FGF20, UBC, EGF, IGLC2, EFNA1, GNG3, PRKCA

Set: BTK
Bruton agammaglobulinemia tyrosine kinase. The protein encoded by this gene plays a crucial role in B-cell development. Mutations in this gene cause X-linked agammaglobulinemia type 1, which is an immunodeficiency characterized by the failure to produce mature B lymphocytes, and associated with a failure of Ig heavy chain rearrangement. Alternative splicing results in multiple transcript variants encoding different isoforms. [provided by RefSeq, Dec 2013] (NCBI Entrez Gene Database, 695)
Link: http://www.ncbi.nlm.nih.gov/gene/695
